Organism: Homo sapiens
Source: miEAA, TransmiR Transcription factors precursor

microRNAs (22):
- hsa-mir-508
- hsa-mir-4671
- hsa-mir-4485
- hsa-mir-196a-1
- hsa-mir-4425
- hsa-mir-3185
- hsa-mir-615
- hsa-mir-10396a
- hsa-mir-3648-2
- hsa-mir-1302-1
- hsa-mir-6804
- hsa-mir-4473
- hsa-mir-3921
- hsa-mir-6779
- hsa-mir-6803
- hsa-mir-8083
- hsa-mir-6802
- hsa-mir-4724
- hsa-mir-3688-2
- hsa-mir-6866
- hsa-mir-4638
- hsa-mir-12136

microRNA set: PRKCQ
